Organism: Rattus norvegicus
Source: miEAA, miRTarBase mature

microRNAs (1):
- rno-miR-30e-5p

microRNA set: Adrb1
